Set: polg
Species: Homo sapiens
Database: Harmonizome dataset GeneRIF Biological Term Annotations
Description: polymerase (DNA directed), gamma. Mitochondrial DNA polymerase is heterotrimeric, consisting of a homodimer of accessory subunits plus a catalytic subunit. The protein encoded by this gene is the catalytic subunit of mitochondrial DNA polymerase. The encoded protein contains a polyglutamine tract near its N-terminus that may be polymorphic. Defects in this gene are a cause of progressive external ophthalmoplegia with mitochondrial DNA deletions 1 (PEOA1), sensory ataxic neuropathy dysarthria and ophthalmoparesis (SANDO), Alpers-Huttenlocher syndrome (AHS), and mitochondrial neurogastrointestinal encephalopathy syndrome (MNGIE). Two transcript variants encoding the same protein have been found for this gene. [provided by RefSeq, Jul 2008] (NCBI Entrez Gene Database, 5428)
Set type: biological term
Association: gene-biological term associations from literature-supported statements describing functions of genes
Measurement: association by literature curation

Genes (4):
POLG SURF1 TFAM TWNK
